intracranial hypertension
Caenorhabditis elegans, Alliance of Genome Resources disease annotations

A brain disease that is characterized by high pressure inside the skull, the brain tissue and cerebrospinal fluid, has symptom headache, has symptom vomiting, has symptom altered mental status, has symptom papilledema.

Identifier: DOID:9428
Synonyms: elevated ICP (intracranial pressure); Elevated Intracranial Pressure; ICP (intracranial pressure) elevation; ICP (intracranial pressure) increase; intracranial pressure increase; raised intracranial pressure
Parent terms: is a brain disease
Evidence codes: IEA electronic annotation

Associated genes (3):
- kvs-2 (BTB domain-containing protein): marker via orthology, IEA based on KCNS1 (Hsa)
- kvs-4 (BTB domain-containing protein;putative voltage-gated potassium channel subunit kvs-4): marker via orthology, IEA based on KCNS1 (Hsa)
- kvs-5 (BTB domain-containing protein): marker via orthology, IEA based on KCNS1 (Hsa)
